GO term: glutamate-cysteine ligase regulator activity
Species: Rattus norvegicus
Database: Gene Ontology annotations
Description: Binds to and modulates the activity of glutamate-cysteine ligase.
Identifier: GO:1990609
Parent terms: is a ligase regulator activity
Aspect: molecular function
Evidence codes: IBA biological aspect of ancestor

Genes annotated directly (1):
- Gclm (glutamate cysteine ligase, modifier subunit): enables, IBA
